# Conventional dendritic cell 1(cDC1), Lung, Renal adenocarcinoma

Organism: Mus musculus
Source: CellMarker 2.0
Tissue: Lung
Condition: Renal adenocarcinoma

Marker genes (5):
- Itgae (integrin alpha E, epithelial-associated): experiment (PMID 34133923)
- Naaa (N-acylethanolamine acid amidase): experiment (PMID 34133923)
- Plbd1 (phospholipase B domain containing 1): experiment (PMID 34133923)
- Ppt1 (palmitoyl-protein thioesterase 1): experiment (PMID 34133923)
- Wdfy4 (WD repeat and FYVE domain containing 4): experiment (PMID 34133923)

Papers: Tumor vessel co-option probed by single-cell analysis. Cell reports 2021 (PMID 34133923)
